# nephrocyte

Organism: Homo sapiens
Source: Harmonizome dataset TISSUES Text-mining Tissue Protein Expression Evidence Scores
Set type: tissue
Association: protein-tissue associations from automated text-mining of biomedical literature
Measurement: association by text-mining

In most Arthropoda, one of the large phagocytic cells that accumulate waste products. (BRENDA Tissue and Enzyme Source Ontology, BTO_0004597)

Genes (39):
- KIRREL1 (kirre like nephrin family adhesion molecule 1)
- NPHS1 (NPHS1 adhesion molecule, nephrin)
- DNAJA2 (DnaJ heat shock protein family (Hsp40) member A2)
- EHD4 (EH domain containing 4)
- KIRREL3 (kirre like nephrin family adhesion molecule 3)
- EHD1 (EH domain containing 1)
- KIRREL2 (kirre like nephrin family adhesion molecule 2)
- RRAS2 (RAS related 2)
- PPT1 (palmitoyl-protein thioesterase 1)
- PIK3C3 (phosphatidylinositol 3-kinase catalytic subunit type 3)
- NPHS2 (NPHS2 stomatin family member, podocin)
- DNAJC5 (DnaJ heat shock protein family (Hsp40) member C5)
- ULK1 (unc-51 like autophagy activating kinase 1)
- RAB1A (RAB1A, member RAS oncogene family)
- RRAS (RAS related)
- STXBP1 (syntaxin binding protein 1)
- CUBN (cubilin)
- CD2AP (CD2 associated protein)
- DNAJB1 (DnaJ heat shock protein family (Hsp40) member B1)
- FKBP4 (FKBP prolyl isomerase 4)
- MNX1 (motor neuron and pancreas homeobox 1)
- CLEC3A (C-type lectin domain family 3 member A)
- CLEC2B (C-type lectin domain family 2 member B)
- CLEC10A (C-type lectin domain containing 10A)
- ATG5 (autophagy related 5)
- HAND1 (heart and neural crest derivatives expressed 1)
- GPX5 (glutathione peroxidase 5)
- GPX4 (glutathione peroxidase 4)
- GPX1 (glutathione peroxidase 1)
- HAND2 (heart and neural crest derivatives expressed 2)
- STX1A (syntaxin 1A)
- BECN1 (beclin 1)
- LYZ (lysozyme)
- AGT (angiotensinogen)
- FGFR2 (fibroblast growth factor receptor 2)
- CTSS (cathepsin S)
- RHO (rhodopsin)
- TJP1 (tight junction protein 1)
- CTSB (cathepsin B)
